GO term: histone H3K36me3 reader activity
Species: Arabidopsis thaliana
Database: Gene Ontology annotations
Description: A histone reader that recognizes a histone H3 trimethylated at lysine 36.
Identifier: GO:0140003
Parent terms: is a histone H3 reader activity
Aspect: molecular function
Evidence codes: IBA biological aspect of ancestor; IDA direct assay; IEA electronic annotation

Genes annotated directly (2):
- AT1G02740 (MRG family protein): enables, IDA PMID:25183522; IDA PMID:25211338; IBA; IEA
- AT4G37280 (MRG family protein): enables, IDA PMID:25183522; IDA PMID:25211338; IEA
